Relations of Homo sapiens ACE2 in curated interaction databases, through Pathway Commons (part 2 of 2)

ACE2 interacts with NF2 (BioGRID) [PMID 34709727]; NGDN (BioGRID) [PMID 36057605]; NHERF1 (IntAct/BioGRID) [PMID 34189428, 34709727, 34835087, 888800000366]; NHERF2 (IntAct/BioGRID) [PMID 34835087, 888800000366]; NHSL3 (BioGRID) [PMID 34709727]; NIFK (BioGRID) [PMID 36057605]; NKRF (BioGRID) [PMID 36057605]; NOC4L (BioGRID) [PMID 36057605]; NOL11 (BioGRID) [PMID 36057605]; NOL7 (BioGRID) [PMID 36057605]; NOL9 (BioGRID) [PMID 36057605]; NOP14 (BioGRID) [PMID 36057605]; NOP2 (BioGRID) [PMID 36057605]; NOP58 (BioGRID) [PMID 36057605]; NOTCH1 (BioGRID) [PMID 37499664]; NOTCH2 (BioGRID) [PMID 37499664]; NPM1 (BioGRID) [PMID 36057605, 36584595]; NPM3 (BioGRID) [PMID 36057605]; NRP1 (BioGRID) [PMID 37499664]; NSDHL (BioGRID) [PMID 36057605]; NSUN2 (BioGRID) [PMID 36057605]; NTS (HPRD) [PMID 11815627]; NUDT19 (BioGRID) [PMID 34709727]; NUDT21 (BioGRID) [PMID 36057605]; NUFIP2 (BioGRID) [PMID 36057605].
ACE2 interacts with NUMA1 (BioGRID) [PMID 36057605]; NUMB (BioGRID) [PMID 34709727]; NUMBL (BioGRID) [PMID 34709727]; NUP133 (BioGRID) [PMID 36057605]; NUP153 (BioGRID) [PMID 36057605]; NUP155 (BioGRID) [PMID 36057605]; NUP160 (BioGRID) [PMID 36057605]; NUP205 (BioGRID) [PMID 36057605]; NUP93 (BioGRID) [PMID 36057605]; NUP98 (BioGRID) [PMID 36057605]; OCLN (BioGRID) [PMID 34709727]; OCRL (BioGRID) [PMID 36057605]; OSBPL9 (BioGRID) [PMID 34709727]; PABPC1 (BioGRID) [PMID 36057605]; PABPN1 (BioGRID) [PMID 34709727]; PACSIN2 (BioGRID) [PMID 34709727]; PAICS (BioGRID) [PMID 36057605]; PARD3 (IntAct/BioGRID) [PMID 34835087, 888800000366]; PARG (BioGRID) [PMID 37499664]; PARK7 (BioGRID) [PMID 36057605]; PARP1 (BioGRID) [PMID 36057605]; PC (BioGRID) [PMID 36057605]; PCBP1 (BioGRID) [PMID 36057605]; PDCD11 (BioGRID) [PMID 36057605]; PDCD6 (BioGRID) [PMID 34709727].
ACE2 interacts with PDCD6IP (BioGRID) [PMID 34709727, 36057605, 36584595]; PDHA1 (BioGRID) [PMID 34709727, 36057605]; PDIA3 (BioGRID) [PMID 36057605, 36584595]; PDIA4 (BioGRID) [PMID 36584595]; PDIA6 (BioGRID) [PMID 36584595]; PDPK1 (BioGRID) [PMID 37499664]; PDYN (IntAct) [PMID 33774672]; PDZK1 (IntAct/BioGRID) [PMID 33436498, 34189428, 34835087, 888800000366]; PES1 (BioGRID) [PMID 36057605]; PFKL (BioGRID) [PMID 34709727]; PFKM (BioGRID) [PMID 36057605]; PFKP (BioGRID) [PMID 34709727]; PFN1 (BioGRID) [PMID 36057605]; PFN2 (BioGRID) [PMID 36057605]; PGAM5 (BioGRID) [PMID 36057605]; PGD (BioGRID) [PMID 34709727, 36057605]; PGK1 (BioGRID) [PMID 36057605]; PGRMC1 (BioGRID) [PMID 34709727]; PHB1 (BioGRID) [PMID 36057605]; PHB2 (BioGRID) [PMID 36057605]; PHGDH (BioGRID) [PMID 36057605]; PIAS4 (BioGRID) [PMID 36057605]; PICALM (BioGRID) [PMID 34709727]; PIP (BioGRID) [PMID 36057605]; PKHD1 (BioGRID) [PMID 888800000366].
ACE2 interacts with PKM (BioGRID) [PMID 36057605]; PKP1 (BioGRID) [PMID 36057605]; PLAA (BioGRID) [PMID 36057605]; PLG (IntAct) [PMID 19924243]; PLS1 (BioGRID) [PMID 36057605]; PMVK (BioGRID) [PMID 36057605]; PNN (BioGRID) [PMID 36057605]; PNO1 (BioGRID) [PMID 36057605]; POLDIP3 (BioGRID) [PMID 36057605]; POTEJ (BioGRID) [PMID 34709727]; PPA1 (BioGRID) [PMID 34709727]; PPIA (BioGRID) [PMID 36712291]; PPIB (BioGRID) [PMID 36057605]; PPIE (IntAct) [PMID 34799561, 37100772]; PPIL2 (BioGRID) [PMID 37499664]; PPIL4 (BioGRID) [PMID 36057605]; PPP2CA (BioGRID) [PMID 36057605]; PPP2R1A (BioGRID) [PMID 36057605]; PPP2R5B (BioGRID) [PMID 36057605]; PPP6R3 (BioGRID) [PMID 36057605]; PRDX1 (BioGRID) [PMID 36057605]; PRDX6 (BioGRID) [PMID 34709727]; PRELP (BioGRID) [PMID 36057605]; PRIM2 (BioGRID) [PMID 36057605]; PRKDC (BioGRID) [PMID 34709727, 36057605].
ACE2 interacts with PRMT1 (BioGRID) [PMID 36057605]; PRMT5 (BioGRID) [PMID 36057605]; PRNP (BioGRID) [PMID 37499664]; PRPF19 (BioGRID) [PMID 36057605]; PRPF3 (BioGRID) [PMID 36057605]; PRPF6 (BioGRID) [PMID 36057605]; PRPF8 (BioGRID) [PMID 36057605]; PRPS1 (BioGRID) [PMID 36057605]; PRRC2B (BioGRID) [PMID 37499664]; PRRC2C (BioGRID) [PMID 36057605]; PRSS1 (BioGRID) [PMID 36057605]; PRTN3 (IntAct) [PMID 33748632]; PSIP1 (BioGRID) [PMID 36057605]; PSMA5 (BioGRID) [PMID 36057605]; PSMC2 (BioGRID) [PMID 36057605, 36584595]; PSMD13 (BioGRID) [PMID 36057605]; PTBP1 (BioGRID) [PMID 36057605]; PTGES3 (BioGRID) [PMID 36057605]; PTGFRN (BioGRID) [PMID 36584595, 37499664]; PTK7 (BioGRID) [PMID 36584595, 37499664]; PTOV1 (BioGRID) [PMID 37499664]; PTPN13 (BioGRID) [PMID 36057605]; PTPN3 (IntAct/BioGRID) [PMID 34835087, 888800000366]; PTPRD (BioGRID) [PMID 37499664]; PTPRF (BioGRID) [PMID 37499664].
ACE2 interacts with PTPRN2 (BioGRID) [PMID 36057605]; PTPRO (BioGRID) [PMID 36057605]; PTPRU (BioGRID) [PMID 37499664]; PUF60 (BioGRID) [PMID 36057605]; PUS1 (BioGRID) [PMID 36057605]; PVR (BioGRID) [PMID 37499664]; PWP2 (BioGRID) [PMID 36057605]; QARS1 (BioGRID) [PMID 34709727, 36057605]; RAB10 (BioGRID) [PMID 34709727, 36584595]; RAB11A (BioGRID) [PMID 34709727, 36584595]; RAB11B (BioGRID) [PMID 36584595]; RAB11FIP1 (BioGRID) [PMID 34709727]; RAB11FIP2 (BioGRID) [PMID 34709727]; RAB11FIP5 (BioGRID) [PMID 34709727]; RAB1A (BioGRID) [PMID 36584595]; RAB1B (BioGRID) [PMID 34709727, 36057605]; RAB35 (BioGRID) [PMID 36584595]; RAB3IP (BioGRID) [PMID 34709727]; RAB5C (BioGRID) [PMID 34709727, 36584595]; RAB6A (BioGRID) [PMID 34709727]; RABEP1 (BioGRID) [PMID 34709727]; RABGAP1 (BioGRID) [PMID 34709727]; RAC2 (BioGRID) [PMID 36057605]; RACK1 (BioGRID) [PMID 36057605]; RAD54L (BioGRID) [PMID 37499664].
ACE2 interacts with RAI14 (BioGRID) [PMID 34709727]; RALGAPA1 (BioGRID) [PMID 34709727]; RALY (BioGRID) [PMID 36057605]; RAN (BioGRID) [PMID 36057605]; RANBP2 (BioGRID) [PMID 36057605]; RAP1B (BioGRID) [PMID 36057605]; RARA (BioGRID) [PMID 36057605, 36584595]; RARS1 (BioGRID) [PMID 36057605]; RBBP4 (BioGRID) [PMID 36057605]; RBM10 (BioGRID) [PMID 36057605]; RBM11 (BioGRID) [PMID 34709727]; RBM14 (BioGRID) [PMID 36057605]; RBM15 (BioGRID) [PMID 36057605]; RBM25 (BioGRID) [PMID 36057605]; RBM28 (BioGRID) [PMID 36057605]; RBM34 (BioGRID) [PMID 36057605]; RBM4 (BioGRID) [PMID 34709727]; RBM42 (BioGRID) [PMID 34709727]; RBMX (BioGRID) [PMID 36057605]; RCC1 (BioGRID) [PMID 36057605]; RCN1 (BioGRID) [PMID 34709727]; RDH11 (BioGRID) [PMID 36057605]; RHOA (BioGRID) [PMID 34709727]; RNF2 (BioGRID) [PMID 36057605]; RNF25 (BioGRID) [PMID 37499664].
ACE2 interacts with RNH1 (BioGRID) [PMID 36057605]; RNMT (BioGRID) [PMID 37499664]; RNPS1 (BioGRID) [PMID 36057605]; RPA1 (BioGRID) [PMID 34709727, 36057605]; RPA2 (BioGRID) [PMID 34709727]; RPF2 (BioGRID) [PMID 36057605]; RPL10 (BioGRID) [PMID 36057605]; RPL10A (BioGRID) [PMID 36057605]; RPL11 (BioGRID) [PMID 36057605]; RPL12 (BioGRID) [PMID 36057605]; RPL13 (BioGRID) [PMID 36057605]; RPL13A (BioGRID) [PMID 36057605]; RPL14 (BioGRID) [PMID 36057605]; RPL15 (BioGRID) [PMID 36057605]; RPL17 (BioGRID) [PMID 36057605]; RPL18 (BioGRID) [PMID 36057605, 36584595]; RPL18A (BioGRID) [PMID 36057605]; RPL19 (BioGRID) [PMID 36057605]; RPL21 (BioGRID) [PMID 36057605]; RPL22 (BioGRID) [PMID 36057605]; RPL22L1 (BioGRID) [PMID 36057605]; RPL23 (BioGRID) [PMID 36057605, 36584595]; RPL23A (BioGRID) [PMID 36057605]; RPL24 (BioGRID) [PMID 36057605]; RPL26L1 (BioGRID) [PMID 36057605].
ACE2 interacts with RPL27 (BioGRID) [PMID 36057605]; RPL27A (BioGRID) [PMID 36057605]; RPL28 (BioGRID) [PMID 36057605]; RPL29 (BioGRID) [PMID 36057605]; RPL3 (BioGRID) [PMID 36057605]; RPL30 (BioGRID) [PMID 36057605]; RPL31 (BioGRID) [PMID 36057605]; RPL32 (BioGRID) [PMID 36057605]; RPL34 (BioGRID) [PMID 36057605]; RPL35 (BioGRID) [PMID 36057605]; RPL35A (BioGRID) [PMID 36057605]; RPL36 (BioGRID) [PMID 36057605]; RPL36A (BioGRID) [PMID 36057605]; RPL37 (BioGRID) [PMID 36057605]; RPL37A (BioGRID) [PMID 36057605]; RPL38 (BioGRID) [PMID 36057605]; RPL4 (BioGRID) [PMID 36057605, 36584595]; RPL5 (BioGRID) [PMID 36057605]; RPL6 (BioGRID) [PMID 36057605]; RPL7 (BioGRID) [PMID 36057605]; RPL7A (BioGRID) [PMID 36057605]; RPL8 (BioGRID) [PMID 36057605, 36584595]; RPL9 (BioGRID) [PMID 36057605]; RPL9P7 (BioGRID) [PMID 36057605]; RPL9P8 (BioGRID) [PMID 36057605].
ACE2 interacts with RPLP0 (BioGRID) [PMID 36057605]; RPLP1 (BioGRID) [PMID 36057605]; RPLP2 (BioGRID) [PMID 36057605]; RPN1 (BioGRID) [PMID 34709727, 36584595]; RPN2 (BioGRID) [PMID 34709727]; RPS10 (BioGRID) [PMID 36057605]; RPS11 (BioGRID) [PMID 36057605]; RPS13 (BioGRID) [PMID 36057605]; RPS14 (BioGRID) [PMID 36057605]; RPS15A (BioGRID) [PMID 36057605]; RPS16 (BioGRID) [PMID 36057605]; RPS17 (BioGRID) [PMID 36057605]; RPS18 (BioGRID) [PMID 36057605]; RPS19 (BioGRID) [PMID 36057605]; RPS2 (BioGRID) [PMID 36057605]; RPS20 (BioGRID) [PMID 36057605]; RPS21 (BioGRID) [PMID 36057605]; RPS23 (BioGRID) [PMID 36057605]; RPS24 (BioGRID) [PMID 36057605]; RPS25 (BioGRID) [PMID 36057605]; RPS26 (BioGRID) [PMID 36057605]; RPS27 (BioGRID) [PMID 36057605, 36584595]; RPS27A (BioGRID) [PMID 36057605, 36584595]; RPS28 (BioGRID) [PMID 36057605]; RPS3 (BioGRID) [PMID 36057605, 36584595].
ACE2 interacts with RPS3A (BioGRID) [PMID 36057605, 36584595]; RPS4X (BioGRID) [PMID 36057605]; RPS5 (BioGRID) [PMID 36057605]; RPS6 (BioGRID) [PMID 36057605]; RPS7 (BioGRID) [PMID 36057605]; RPS8 (BioGRID) [PMID 36057605]; RPS9 (BioGRID) [PMID 36057605]; RPSA (BioGRID) [PMID 36057605, 36584595]; RRAS2 (BioGRID) [PMID 36057605]; RRM2B (BioGRID) [PMID 34709727]; RRP12 (BioGRID) [PMID 36057605]; RRP1B (BioGRID) [PMID 36057605]; RRP9 (BioGRID) [PMID 36057605]; RSL1D1 (BioGRID) [PMID 36057605]; RTCB (BioGRID) [PMID 36057605, 36584595]; RTTN (BioGRID) [PMID 36057605]; RUVBL1 (BioGRID) [PMID 36057605]; RUVBL2 (BioGRID) [PMID 36057605]; S100A7 (BioGRID) [PMID 36057605]; S100A8 (BioGRID) [PMID 36057605]; SAE1 (BioGRID) [PMID 34709727]; SAFB (BioGRID) [PMID 34709727]; SAFB2 (BioGRID) [PMID 34709727]; SAMHD1 (BioGRID) [PMID 36057605]; SART3 (BioGRID) [PMID 36057605].
ACE2 interacts with SBDS (BioGRID) [PMID 36057605]; SBSN (BioGRID) [PMID 36057605]; SCAF8 (BioGRID) [PMID 37499664]; SCAMP1 (BioGRID) [PMID 34709727]; SCARB1 (BioGRID) [PMID 37499664]; SCARF2 (BioGRID) [PMID 37499664]; SCRIB (IntAct/BioGRID) [PMID 34835087, 888800000366]; SDHA (BioGRID) [PMID 36057605]; SEC11A (BioGRID) [PMID 36057605]; SEC22B (BioGRID) [PMID 36057605]; SEC61A1 (BioGRID) [PMID 34709727, 36057605]; SELENOH (BioGRID) [PMID 37499664]; SEMG1 (BioGRID) [PMID 36057605]; SENP3 (BioGRID) [PMID 36057605]; SERPINB12 (BioGRID) [PMID 36057605]; SERPINH1 (BioGRID) [PMID 34709727]; SF3A3 (BioGRID) [PMID 36057605]; SF3B1 (BioGRID) [PMID 36057605]; SF3B2 (BioGRID) [PMID 36057605]; SFPQ (BioGRID) [PMID 36057605]; SFTPD (IntAct) [PMID 17412287, 33784482]; SFXN1 (BioGRID) [PMID 34709727, 36057605]; SFXN4 (BioGRID) [PMID 34709727]; SH3BGRL3 (BioGRID) [PMID 34709727]; SHANK1 (IntAct/BioGRID) [PMID 33436498, 34835087, 888800000366].
ACE2 interacts with SHANK2 (IntAct/BioGRID) [PMID 34835087, 888800000366]; SHANK3 (IntAct/BioGRID) [PMID 34835087, 888800000366]; SHKBP1 (BioGRID) [PMID 37499664]; SHROOM2 (IntAct/BioGRID) [PMID 34835087, 888800000366]; SKP2 (BioGRID) [PMID 33511555]; SLAIN1 (BioGRID) [PMID 37499664]; SLC16A1 (BioGRID) [PMID 36057605, 36584595]; SLC1A5 (BioGRID) [PMID 36584595]; SLC25A1 (BioGRID) [PMID 34709727, 36057605]; SLC25A11 (BioGRID) [PMID 34709727, 36057605]; SLC25A13 (BioGRID) [PMID 34709727]; SLC25A3 (BioGRID) [PMID 34709727, 36057605, 36584595]; SLC25A4 (BioGRID) [PMID 34709727, 36584595]; SLC25A5 (BioGRID) [PMID 34709727, 36057605, 36584595]; SLC25A6 (BioGRID) [PMID 34709727, 36057605, 36584595]; SLC39A1 (BioGRID) [PMID 36057605]; SLC39A10 (BioGRID) [PMID 37499664]; SLC3A2 (BioGRID) [PMID 36057605, 36584595]; SLC4A5 (BioGRID) [PMID 36057605]; SLC6A19 (IntAct/BioGRID) [PMID 32132184, 34189428, 36057605, 888800000006]; SLC6A20 (BioGRID) [PMID 888800000967]; SLC7A5 (BioGRID) [PMID 34709727]; SMC1A (BioGRID) [PMID 36057605]; SMC2 (BioGRID) [PMID 36057605]; SMU1 (BioGRID) [PMID 36057605].
ACE2 interacts with SNAP29 (BioGRID) [PMID 34709727]; SNRNP200 (BioGRID) [PMID 36057605]; SNRPA (BioGRID) [PMID 34709727]; SNRPD1 (BioGRID) [PMID 36057605]; SNRPD3 (BioGRID) [PMID 36057605]; SNRPN (BioGRID) [PMID 36057605]; SNW1 (BioGRID) [PMID 36057605]; SNX17 (BioGRID) [PMID 33436498]; SNX27 (IntAct/BioGRID) [PMID 33436498, 34835087, 35022217, 36057605, 888800000366]; SNX3 (BioGRID) [PMID 34709727]; SNX4 (BioGRID) [PMID 34709727]; SORD (BioGRID) [PMID 34709727]; SPNS1 (BioGRID) [PMID 34709727]; SPRR2E (BioGRID) [PMID 36057605]; SPTAN1 (BioGRID) [PMID 36057605]; SPTB (BioGRID) [PMID 34709727]; SPTBN1 (BioGRID) [PMID 36057605]; SRM (BioGRID) [PMID 36057605]; SRP19 (BioGRID) [PMID 36057605]; SRP54 (BioGRID) [PMID 36057605]; SRP72 (BioGRID) [PMID 36057605]; SRP9 (BioGRID) [PMID 34709727]; SRPK1 (BioGRID) [PMID 36057605]; SRPRB (BioGRID) [PMID 36057605]; SRRM2 (BioGRID) [PMID 36057605].
ACE2 interacts with SRRT (BioGRID) [PMID 36057605]; SRSF1 (BioGRID) [PMID 36057605]; SRSF5 (BioGRID) [PMID 36057605]; SRSF7 (BioGRID) [PMID 36057605]; SRSF9 (BioGRID) [PMID 34709727, 36057605]; SSR1 (BioGRID) [PMID 34709727]; SSRP1 (BioGRID) [PMID 34709727, 36057605]; STARD7 (BioGRID) [PMID 37499664]; STAU1 (BioGRID) [PMID 36057605]; STOML2 (BioGRID) [PMID 36057605]; STT3A (BioGRID) [PMID 36057605]; STUB1 (BioGRID) [PMID 34709727, 36057605]; STX12 (BioGRID) [PMID 34709727]; SUB1 (BioGRID) [PMID 36057605]; SUGT1 (BioGRID) [PMID 36057605]; SUMO1 (BioGRID) [PMID 36057605]; SUMO2 (BioGRID) [PMID 36057605]; SUPT16H (BioGRID) [PMID 34709727, 36057605]; SYAP1 (BioGRID) [PMID 34709727]; TACC3 (BioGRID) [PMID 37499664]; TAF15 (BioGRID) [PMID 36057605]; TAGLN2 (BioGRID) [PMID 36057605]; TAMALIN (IntAct/BioGRID) [PMID 34835087, 888800000366]; TARDBP (BioGRID) [PMID 36057605]; TARS1 (BioGRID) [PMID 36057605].
ACE2 interacts with TARS2 (BioGRID) [PMID 36057605]; TBC1D10B (BioGRID) [PMID 36057605]; TBCB (BioGRID) [PMID 36057605]; TCEA1 (BioGRID) [PMID 34709727]; TCEAL4 (BioGRID) [PMID 37499664]; TCOF1 (BioGRID) [PMID 36057605]; TCP1 (BioGRID) [PMID 36057605, 36584595]; TECR (BioGRID) [PMID 34709727]; TET2 (BioGRID) [PMID 37499664]; TEX101 (IntAct/BioGRID) [PMID 30097533]; TFAM (BioGRID) [PMID 36057605]; TFRC (BioGRID) [PMID 36584595, 888800000133]; TGFBR2 (IntAct) [PMID 26867007, 28636671]; THOC3 (BioGRID) [PMID 36057605]; THRAP3 (BioGRID) [PMID 36057605]; TIMM44 (BioGRID) [PMID 36057605]; TKT (BioGRID) [PMID 36057605]; TM9SF3 (BioGRID) [PMID 34709727]; TMEM33 (BioGRID) [PMID 34709727, 36057605]; TMPO (BioGRID) [PMID 36057605]; TMPRSS11A (IntAct/BioGRID) [PMID 19924243, 21068237]; TMPRSS11D (IntAct/BioGRID) [PMID 21068237, 21994442]; TMPRSS2 (IntAct/BioGRID) [PMID 21068237]; TNPO1 (BioGRID) [PMID 36057605, 36584595]; TOLLIP (BioGRID) [PMID 36057605].
ACE2 interacts with TOP1 (BioGRID) [PMID 36057605]; TOP2A (BioGRID) [PMID 36057605]; TOP2B (BioGRID) [PMID 36057605]; TP53 (BioGRID) [PMID 34709727, 36057605]; TPI1 (BioGRID) [PMID 36584595]; TPR (BioGRID) [PMID 36057605]; TRA2A (BioGRID) [PMID 36057605]; TRIM21 (BioGRID) [PMID 37499664]; TRIM25 (BioGRID) [PMID 36057605]; TRIM28 (BioGRID) [PMID 36057605]; TRIOBP (BioGRID) [PMID 34709727]; TRIP11 (BioGRID) [PMID 34709727]; TRMT1 (BioGRID) [PMID 36057605]; TRMT10C (BioGRID) [PMID 36057605]; TRMT1L (BioGRID) [PMID 36057605]; TRMT61B (BioGRID) [PMID 37499664]; TRPM4 (BioGRID) [PMID 36057605]; TSN (BioGRID) [PMID 36057605]; TSPO (BioGRID) [PMID 36057605]; TTLL12 (BioGRID) [PMID 36057605]; TUBA1A (BioGRID) [PMID 36584595]; TUBA1B (BioGRID) [PMID 36057605, 36584595]; TUBA1C (BioGRID) [PMID 36584595]; TUBA3E (BioGRID) [PMID 36584595]; TUBA4A (BioGRID) [PMID 36584595].
ACE2 interacts with TUBA8 (BioGRID) [PMID 36057605, 36584595]; TUBB (BioGRID) [PMID 36057605, 36584595]; TUBB3 (BioGRID) [PMID 36584595]; TUBB4B (BioGRID) [PMID 36057605]; TUFM (BioGRID) [PMID 36057605]; TULP3 (BioGRID) [PMID 34709727]; TUT4 (BioGRID) [PMID 37499664]; TXNDC17 (BioGRID) [PMID 36057605]; U2AF1 (BioGRID) [PMID 36057605]; U2AF2 (BioGRID) [PMID 36057605]; U2SURP (BioGRID) [PMID 36057605]; UBA2 (BioGRID) [PMID 34709727, 36057605]; UBA52 (BioGRID) [PMID 36584595]; UBAP2L (BioGRID) [PMID 36057605]; UBB (BioGRID) [PMID 36584595]; UBC (BioGRID) [PMID 36584595]; UBE2M (BioGRID) [PMID 36057605]; UBR1 (BioGRID) [PMID 37499664]; UBR4 (BioGRID) [PMID 34709727, 35894122]; UBTF (BioGRID) [PMID 36057605]; UCHL1 (BioGRID) [PMID 36730646]; ULBP3 (BioGRID) [PMID 37499664]; UNC5C (BioGRID) [PMID 34709727]; UPF1 (BioGRID) [PMID 36057605]; UQCRB (BioGRID) [PMID 34709727].
ACE2 interacts with UQCRC2 (BioGRID) [PMID 34709727, 36057605]; UROD (BioGRID) [PMID 36057605]; USP10 (BioGRID) [PMID 36057605]; USP17L23 (BioGRID) [PMID 36057605]; USP53 (BioGRID) [PMID 37499664]; USP7 (BioGRID) [PMID 34709727]; UTP18 (BioGRID) [PMID 36057605]; VARS1 (BioGRID) [PMID 36057605]; VCP (BioGRID) [PMID 36057605, 36584595]; VDAC1 (BioGRID) [PMID 34709727]; VDAC2 (BioGRID) [PMID 34709727]; VDAC3 (BioGRID) [PMID 34709727]; VIM (IntAct/BioGRID) [PMID 26801988, 35078919, 36057605]; VPS35 (BioGRID) [PMID 36057605]; WDR1 (BioGRID) [PMID 36057605]; WDR18 (BioGRID) [PMID 34709727]; WDR3 (BioGRID) [PMID 36057605]; WDR36 (BioGRID) [PMID 36057605]; WDR44 (BioGRID) [PMID 34709727]; WDR74 (BioGRID) [PMID 36057605]; XPO1 (BioGRID) [PMID 36057605]; XPO5 (BioGRID) [PMID 36057605]; XPOT (BioGRID) [PMID 36057605]; XRCC1 (BioGRID) [PMID 34709727]; XRCC5 (BioGRID) [PMID 34709727, 36057605].
ACE2 interacts with XRCC6 (BioGRID) [PMID 34709727]; XRN2 (BioGRID) [PMID 36057605]; YARS1 (BioGRID) [PMID 34709727]; YBX1 (BioGRID) [PMID 36057605]; YKT6 (BioGRID) [PMID 34709727]; YLPM1 (BioGRID) [PMID 36057605]; YTHDC1 (BioGRID) [PMID 36057605]; YTHDF1 (BioGRID) [PMID 34709727]; YTHDF2 (BioGRID) [PMID 36057605]; YTHDF3 (BioGRID) [PMID 34709727]; YWHAB (BioGRID) [PMID 36584595]; YWHAE (BioGRID) [PMID 36057605, 36584595]; YWHAQ (BioGRID) [PMID 36057605]; YWHAZ (BioGRID) [PMID 36584595]; ZBED3 (BioGRID) [PMID 37499664]; ZC3H14 (BioGRID) [PMID 36057605]; ZC3H15 (BioGRID) [PMID 36057605]; ZC3HAV1 (BioGRID) [PMID 34709727]; ZDHHC5 (IntAct) [PMID 33845483]; ZFR (BioGRID) [PMID 34709727, 36057605]; ZFYVE16 (BioGRID) [PMID 34709727]; ZFYVE9 (BioGRID) [PMID 34709727]; ZG16B (BioGRID) [PMID 36057605]; ZNF217 (BioGRID) [PMID 37499664]; ZNF280C (BioGRID) [PMID 36057605].
ACE2 interacts with ZNF326 (BioGRID) [PMID 36057605]; ZNF598 (BioGRID) [PMID 36057605]; ZNHIT6 (BioGRID) [PMID 37499664]; ZRANB2 (BioGRID) [PMID 36057605].
ACE2 is in a complex with SLC6A19 (IntAct) [PMID 14681455, 18424768, 36593275].